# negative regulation of metanephric mesenchymal cell migration

Organism: Mus musculus
Source: Gene Ontology annotations
Aspect: biological process
Evidence codes: IDA direct assay

Any process that stops, prevents or reduces the frequency, rate or extent of metanephric mesenchymal cell migration.

Genes annotated directly (1):
- Adipoq (adiponectin, C1Q and collagen domain containing): involved in, IDA PMID:19460854

Identifier: GO:2000590
Parent terms: is a negative regulation of cell migration; is a negative regulation of metanephros development; is a regulation of metanephric mesenchymal cell migration
Regulates: negatively regulates metanephric mesenchymal cell migration
